Phenotype: Type C brachydactyly
Species: Homo sapiens
Database: Human Phenotype Ontology gene annotations
Identifier: HP:0009373
Parent terms: is a Brachydactyly

Genes with this phenotype in their diseases (2):
- BMPR1B (bone morphogenetic protein receptor type 1B): Brachydactyly type C (ORPHA:93384, very frequent)
- GDF5 (growth differentiation factor 5): Brachydactyly type C (ORPHA:93384, very frequent)
